# AKAP1

Organism: Homo sapiens
Source: Harmonizome dataset Pathway Commons Protein-Protein Interactions
Set type: interacting protein
Association: protein-protein associations from low-throughput or high-throughput protein-protein interaction data
Measurement: association by data aggregation

A kinase (PRKA) anchor protein 1. The A-kinase anchor proteins (AKAPs) are a group of structurally diverse proteins, which have the common function of binding to the regulatory subunit of protein kinase A (PKA) and confining the holoenzyme to discrete locations within the cell. This gene encodes a member of the AKAP family. The encoded protein binds to type I and type II regulatory subunits of PKA and anchors them to the mitochondrion. This protein is speculated to be involved in the cAMP-dependent signal transduction pathway and in directing RNA to a specific cellular compartment. [provided by RefSeq, Jul 2008] (NCBI Entrez Gene Database, 8165)

Genes (546):
MPHOSPH10, SNRNP200, SNRPB2, CALM1, MRPS26, MAGT1, MRPL48, U2SURP, MRPL18, MCM5, DNAJC13, TUFM, CCDC86, POLR1A, PUS1, QARS, GTPBP10, FUBP1, THRAP3, PRPF8, RPS7, EIF3H, PRKG1, TAF1, EIF3L,
PTRH2, ANXA2, EEF1A1, SFPQ, ESYT2, SRSF3, MYBBP1A, AIFM1, TARDBP, PRPF3, HNRNPUL2, NIPSNAP1, DARS1, RPL27A, EXOSC5, EPRS1, XRN2, HNRNPL, GEMIN5, ELAVL1, GTF2I, IGF2BP3, NOP14, CPT1A, PUM3,
EIF4H, CPSF7, CMBL, NOP16, HLTF, GTF3C2, MRPS14, KARS1, THBS1, HSPA8, AIMP2, PRKAR2B, CSDE1, HUWE1, CCT6A, CKAP4, HNRNPU, BABAM1, FGFBP1, PRKAR1B, PYCR2, DKC1, RRP12, TUBA1A, KHSRP,
ATAD3A, RPS18, MTREX, PRKACA, TRIP12, CCDC6, MRPS23, POLR2E, FAR1, ASPH, TRMT6, PYCR3, SND1, IARS1, FASN, TFB2M, BUB3, CAPRIN1, SRSF11, DNMT1, PRMT1, NUP98, HNRNPR, MCMBP, RPL19,
POLR2B, HSP90AB1, CSTF3, SGPL1, DDX1, CHLSN, MRM1, RRS1, NOA1, BRCC3, DCAF7, MRPS2, ZCCHC3, USP39, CDK5RAP2, RBMX, CCT4, PRKACB, UBC, MICU1, POLR2A, MRPL15, HSPA9, ALYREF, RPL26L1,
TIAL1, HNRNPA2B1, SRSF7, EIF3C, PRKAR2A, GNL3, VAPA, DPY30, SF3B3, PNO1, MRPS7, DDX5, RPL15, G3BP2, CCT7, UTP14A, IQGAP1, CIRBP, TAF15, SRP9, BCLAF1, EIF3F, AKAP5, C1QBP, POLR1C,
IMPDH2, MTFMT, HEXIM1, ABRAXAS2, MRPS27, POLR2I, RPS27, EIF3I, PPP1CA, ZNF326, SNU13, RPL7, MRPS15, PPM1G, ACTB, RBM26, RPL24, MARS1, SLC3A2, POLD1, CAV1, DAZAP1, NUCLEOLIN, BMS1, TMEM109,
SF3B2, RPL26, EXOSC6, SERBP1, TP73, POLRMT, DDX28, SRP68, ZFP91, RTCB, GTF3C5, PUF60, LDHA, NAA38, RPS28, RPL36, MRPS9, ATP5F1A, HSP90AA1, HNRNPA0, AGBL1, EIF3K, RPL6, FUBP3, DDX21,
EEF1D, RPL18, GPR161, VIM, PRPF19, CDC5L, CPSF2, EIF3B, HSPA1B, EFTUD2, DDX27, TUBA4A, HPSE, ILF3, RPS17, PRKAR1A, RPS11, PTBP1, DYRK1A, PLK1, H1-5, LARS1, TUBB, NCAPD3, HSPB1,
NOC3L, ESF1, RBM39, SYNCRIP, RPL7A, CHCHD1, MRPS16, PHF5A, FUS, MRPL12, H4C6, SRPRA, CTCF, ME2, HADH, DDX50, RPS13, HNRNPC, CCT5, NME2, ZNF207, HSPA1L, RTCA, RBM42, RAE1,
RPLP2, EIF3A, ATP5F1C, SREK1, PPP1R10, DOCK7, CPSF1, ACOT9, MARK2, DDRGK1, LYAR, YLPM1, POLR1G, TUBB8, AKAP19, RPS8, DYSF, DDX54, SNRNP70, KPNA2, TRIM28, RBM3, RPS24, MRPS34, HADHA,
LAMA5, MCM4, RPL17, ATP5F1D, HNRNPAB, GPATCH4, RPS15, RTRAF, EMG1, TUBB4B, SNRPE, H1-10, DDX3X, DRG1, NOP9, EXOSC4, RPS4X, KCTD12, RPS15A, FAM120A, STRAP, DHX9, AKAP11, VAPB, RPS9,
SF3B5, PRKDC, SLTM, ALB, HACD3, SDAD1, AKAP9, RPS14, RPS29, TRAP1, DDX23, IMP3, ILF2, CDC42, DDX17, SNRPA1, NOM1, PTPN21, NSUN2, AKAP8, RPL21, PRPF6, HNRNPH1, MRPL41, CPSF6,
FIP1L1, AKAP7, HP1BP3, CNP, RPL27, PLRG1, MRPL40, GTF3C4, NOC4L, RPS3, UTP3, TCP1, RPS12, CAVIN1, ESYT1, SYNE1, LARP4, MRPS28, NOP53, RPL23A, RPS25, IFI16, PCBP1, ZC3H15, DCAF4,
IGF2BP2, SRSF6, POP1, EPB41L1, MRPL9, USP19, ZNF787, PES1, PRKACG, RPL22, PKM, RPN1, RPL5, CCT3, SLC25A3, NONO, PALM2AKAP2, MICU2, HNRNPD, ATP5PD, SRP14, HNRNPA1, HNRNPF, KIF3A, LRRC59,
RBBP4, SLC27A2, BCAS2, TRMT61A, HNRNPM, SRSF1, HADHB, NAP1L1, NAT10, DDOST, PRPF4, SLC1A3, NELFE, PABPN1, MCM3, SOX15, BABAM2, TJP1, SCML2, MYCBP, FMR1, EIF2S3, ZC3H11A, DDX56, UBA52,
SF3B1, CAVIN3, RPL23, RPLP1, NOP56, NPM1, PDE4DIP, HARS2, GNL2, FBL, LDHB, BYSL, RPS23, TRMT112, DNAJC9, VDAC1, ZC3HAV1, EWSR1, G3BP1, POLR2C, XRCC6, TARS2, RBM17, NOLC1, DHX15,
NUDT21, HSD17B4, CDK2AP1, SSR4, RPL32, GTF3C1, CPOX, PRRC2C, SART1, FLNA, EIF3E, MRPS31, DDX47, SRSF2, RPL4, RPS6, AMY1A, RPL10, PNPLA6, RARS1, HNRNPA3, TOX4, EIF3G, DHX16, MATR3,
FBXO38, CCT2, FXR1, GRWD1, USP14, MDM2, RPS3A, NOC2L, HNRNPDL, SNRPD2, GMPS, HSPA6, KPNB1, EIF4B, H1-1, CCAR1, DDX18, CFAP91, CCT8, MAP2, APP, EEF1B2, RPL31, MRPS12, TOP1,
YBX1, PABPC1, RPL35, EEF1G, PLCD3, MYH9, MTDH, CRKL, RBM19, SNRPD1, MAPRE1, RPS16, NXPE4, RPL8, EIF2S1, YBX3, UFL1, USP7, RBM14, GAPDH, PPIL4, U2AF2, UTP23, LRPPRC, DAP3,
SNRPD3, TSR1, MRPS35, HDLBP, KHDRBS1, USP10, DDX6, RPSA, SNRPC, SF3B4, RPL38, EIF3M, RPS26, TSLIG3B, TECR, ATP5PB, MRPS18B, MRPS17, SLIRP, RPS2, RPL13, ZC3H4, LARP1, EIF4G1, HNRNPUL1,
FASTKD2, PTCD3, MOGS, MCM6, AIMP1, RPS10, HNRNPK, RBM15, RPL3, SIAH2, ZFR, GSTP1, DHCR24, RSL1D1, DYNLL1, PRDX1, GCDH, SRPRB, NARS1, PKP3, EIF3D

Link: http://www.ncbi.nlm.nih.gov/gene/8165
